hook
Caenorhabditis elegans, WormBase anatomy annotations

A small lump on the gubernaculum of the male tail. This structure lies on the ventral surface just anterior and central to the base of the spicule openings and contains a sensory structure called the hook sensillum.

Identifier: WBbt:0008425
Parent terms: is a gubernaculum

Genes expressed here (2):
- smp-1 (Sema domain-containing protein;Semaphorin-1A): WBPaper00013415
- smp-2 (Sema domain-containing protein): WBPaper00013415
